Structure: ABarpaaaap
Species: Caenorhabditis elegans
Database: Alliance of Genome Resources curated wild-type expression
Description: embryonic cell
Identifier: WBbt:0006246
Parent terms: is a embryonic cell

Genes expressed here (2):
- egl-18 (Putative transcription factor egl-18): (Nematoda Life Stage, in situ reporter) PMID:11532911
- elt-6 (Transcription factor elt-6): (Nematoda Life Stage, in situ reporter) PMID:11532911
